Disease: Papillon-Lefèvre syndrome
Species: Homo sapiens
Database: Orphanet rare diseases and associated genes
Description: Papillon-Lefèvre syndrome (PLS) is a rare ectodermal dysplasia characterized by palmoplantar keratoderma associated with early-onset periodontitis.
Identifier: ORPHA:678
Parent terms: is a Ectodermal dysplasia syndrome; is a Malformation syndrome with odontal and/or periodontal component; is a Disorder of lysosomal-related organelles; is a Autosomal recessive disease with diffuse palmoplantar keratoderma as a major feature; is a Genetic malformation syndrome with odontal and/or periodontal component; is a Syndrome with congenital phagocyte functional defect as a major feature

Associated genes (1):
- CTSC (cathepsin C): disease-causing germline mutation(s) (loss of function), PMID:16460249
